Organism: Homo sapiens
Source: Harmonizome dataset Sanger Dependency Map Cancer Cell Line Proteomics
Set type: cell line
Association: gene-cell line associations by differential expression of genes across cell lines
Measurement: protein expression by mass spectrometry

Higher abundance (99):
- CLNS1A (chloride nucleotide-sensitive channel 1A)
- ELF1 (E74 like ETS transcription factor 1)
- SRCAP (Snf2 related CREBBP activator protein)
- RBM26 (RNA binding motif protein 26)
- CCDC73 (coiled-coil domain containing 73)
- XYLT1 (xylosyltransferase 1)
- SMC4 (structural maintenance of chromosomes 4)
- CCDC134 (coiled-coil domain containing 134)
- DNMT1 (DNA methyltransferase 1)
- RNF126 (ring finger protein 126)
- TMA16 (translation machinery associated 16 homolog)
- RBM33 (RNA binding motif protein 33)
- RNASEH2C (ribonuclease H2 subunit C)
- PIN1 (peptidylprolyl cis/trans isomerase, NIMA-interacting 1)
- NAP1L4 (nucleosome assembly protein 1 like 4)
- RPIA (ribose 5-phosphate isomerase A)
- EML4 (EMAP like 4)
- RANBP1 (RAN binding protein 1)
- DCTN2 (dynactin subunit 2)
- TSN (translin)
- SERF2 (small EDRK-rich factor 2)
- PET117 (PET117 cytochrome c oxidase chaperone)
- DNPH1 (2'-deoxynucleoside 5'-phosphate N-hydrolase 1)
- SAFB (scaffold attachment factor B)
- NIBAN2 (niban apoptosis regulator 2)
- PSMD9 (proteasome 26S subunit, non-ATPase 9)
- UBE3C (ubiquitin protein ligase E3C)
- NHSL3 (NHS like 3)
- AIMP1 (aminoacyl tRNA synthetase complex interacting multifunctional protein 1)
- SHMT2 (serine hydroxymethyltransferase 2)
- NOSIP (nitric oxide synthase interacting protein)
- CPSF7 (cleavage and polyadenylation specific factor 7)
- SET (SET nuclear proto-oncogene)
- PPIL1 (peptidylprolyl isomerase like 1)
- SBNO1 (strawberry notch homolog 1)
- NSUN5 (NOP2/Sun RNA methyltransferase 5)
- COPS7A (COP9 signalosome subunit 7A)
- POLR2C (RNA polymerase II subunit C)
- HNRNPD (heterogeneous nuclear ribonucleoprotein D)
- NFKBIE (NFKB inhibitor epsilon)
- SMNDC1 (survival motor neuron domain containing 1)
- CCDC167 (coiled-coil domain containing 167)
- HMGB2 (high mobility group box 2)
- ZC3H4 (zinc finger CCCH-type containing 4)
- TERF2IP (TERF2 interacting protein)
- MED24 (mediator complex subunit 24)
- STMN1 (stathmin 1)
- PPIL3 (peptidylprolyl isomerase like 3)
- STRBP (spermatid perinuclear RNA binding protein)
- KHSRP (KH-type splicing regulatory protein)
- NSFL1C (NSFL1 cofactor)
- SAAL1 (serum amyloid A like 1)
- STX7 (syntaxin 7)
- SWAP70 (switching B cell complex subunit SWAP70)
- DECR2 (2,4-dienoyl-CoA reductase 2)
- SARNP (SAP domain containing ribonucleoprotein)
- CIAPIN1 (cytokine induced apoptosis inhibitor 1)
- PDCD4 (programmed cell death 4)
- ARFGEF1 (ARF guanine nucleotide exchange factor 1)
- MPP2 (MAGUK p55 scaffold protein 2)
- SYNPO2 (synaptopodin 2)
- RNF20 (ring finger protein 20)
- RAD23B (RAD23 nucleotide excision repair protein B)
- CCNT1 (cyclin T1)
- DCTN1 (dynactin subunit 1)
- RNF40 (ring finger protein 40)
- HECTD1 (HECT domain E3 ubiquitin protein ligase 1)
- CWC15 (CWC15 spliceosome associated protein)
- CIRBP (cold inducible RNA binding protein)
- ARFGAP2 (ARF GTPase activating protein 2)
- RNASEH2B (ribonuclease H2 subunit B)
- PLD4 (phospholipase D family member 4)
- KRT77 (keratin 77)
- PHF5A (PHD finger protein 5A)
- HMGB1 (high mobility group box 1)
- POLE4 (DNA polymerase epsilon 4, accessory subunit)
- RAD50 (RAD50 double strand break repair protein)
- CDKN2AIP (CDKN2A interacting protein)
- RNASEH2A (ribonuclease H2 subunit A)
- SF1 (splicing factor 1)
- ZHX2 (zinc fingers and homeoboxes 2)
- PDLIM1 (PDZ and LIM domain 1)
- CCNA2 (cyclin A2)
- WWP2 (WW domain containing E3 ubiquitin protein ligase 2)
- POU2F1 (POU class 2 homeobox 1)
- NCAPH (non-SMC condensin I complex subunit H)
- SH3BGRL (SH3 domain binding glutamate rich protein like)
- THOP1 (thimet oligopeptidase 1)
- GM2A (ganglioside GM2 activator)
- GTF2F1 (general transcription factor IIF subunit 1)
- CCND1 (cyclin D1)
- SMC2 (structural maintenance of chromosomes 2)
- SERPINB4 (serpin family B member 4)
- SNX9 (sorting nexin 9)
- DNAJC2 (DnaJ heat shock protein family (Hsp40) member C2)
- BYSL (bystin like)
- CAMSAP2 (calmodulin regulated spectrin associated protein family member 2)
- HSD17B11 (hydroxysteroid 17-beta dehydrogenase 11)
- TIMM8B (translocase of inner mitochondrial membrane 8 homolog B)

Lower abundance (99):
AASS, ACOT9, ACTN2, ARF6, ARL6IP1, ARMC10, ASCL3, ATAD1, ATF4, ATN1, ATP1A1, ATP2A2, ATRX, BCAP31, BET1, CERS2, CMAS, CRLF2, CWC22, CYB5R1, DAG1, DAP3, DBT, DDOST, DHTKD1,
DNAH6, DNAJA3, DNAJC3, DNM1P26, ELOA, EMC1, EMC2, FLAD1, GOLPH3, GPX1, GRAMD1C, HARS2, HSD17B12, HYOU1, IGHVII-60-1, INPP5F, KIAA2013, KIF15, LPP, MRPL15, MRPL27, MRPS30, MTDH, MTNAP1, MTND2P3,
MTX2, NCLN, NDUFB5, NDUFB9, NDUFC2, NSDHL, NUCLEOLINP2, OAT, ORC1, PCYOX1, PIP4P1, PNPLA6, PPM1E, PPT1, PREB, PTCD1, PTRH2, RAB21, RAB2A, RAB5C, RBMXL1, RDH11, REEP5, RMDN1, RPN1,
RPN2, RTCA, SAMM50, SDR39U1, SENP3, SLC27A4, SPATA16, SPECC1L, SRPRB, SYNGR2, TEX264, TM9SF3, TMCO1, TMED10, TMED5, TMEM106B, TRMT10C, TXNDC12, UFL1, USO1, VAMP7, VMA22, VN1R110P, WDR13

Set: JEKO-1
Link: https://cellmodelpassports.sanger.ac.uk/passports/SIDM01038
